# steroid hormone biosynthetic process

Organism: Rattus norvegicus
Source: Gene Ontology annotations
Aspect: biological process
Evidence codes: IEA electronic annotation; ISO sequence orthology

The chemical reactions and pathways resulting in the formation of any steroid hormone, naturally occurring substances secreted by specialized cells that affects the metabolism or behavior of other cells possessing functional receptors for the hormone.

Genes annotated directly (2):
- Cyp11a1 (cytochrome P450, family 11, subfamily a, polypeptide 1): involved in, ISO
- Star (steroidogenic acute regulatory protein): involved in, IEA

Further genes annotated to more specific terms (30):
Hsd17b1, Rdh8, Hsd17b2, Hsd17b7, Med1, Srd5a1, Hsd11b1, Hsd17b6, Cyp11b1, Cacna1h, Srd5a2, Crh, Tspo, Hsd3b1, Hsd3b2, Scp2, Stard3, Scarb1, Cyp17a1, Cyp11b2, Cyp21a1, Cyp19a1, Hsd17b12, Rdh16, Hsd17b3,
Cyp11b2l1, Cyp27a1, Cyp11b3, Hsd17b8, Akr1c1

Identifier: GO:0120178
Parent terms: is a steroid biosynthetic process
Child terms with annotated genes: C21-steroid hormone biosynthetic process (14); androgen biosynthetic process (11); estrogen biosynthetic process (10); glucocorticoid biosynthetic process (11); mineralocorticoid biosynthetic process (6)
